Organism: Mus musculus
Source: miEAA, GO Annotations indirect mature

microRNAs (5):
mmu-miR-451a, mmu-miR-122-5p, mmu-miR-449a-5p, mmu-let-7c-5p, mmu-miR-709

microRNA set: positive regulation of metanephric cap mesenchymal cell proliferation (GO:0090096)
